# Colon carcinoma

Organism: Rattus norvegicus
Source: miEAA, MNDR mature

microRNAs (2):
rno-miR-145-5p, rno-miR-21-5p
